Innate lymphoid cell 1, Liver
Mus musculus, CellMarker 2.0

Cell Ontology: CL:0001077
Papers: Multidimensional molecular controls defining NK/ILC6 identity in cancers. Seminars in immunology 2020 (PMID 33272899)
Tissue: Liver
Condition: normal

Marker genes (3):
- CD253: review (PMID 33272899)
- Cd27 (CD27 antigen): review (PMID 33272899)
- Itgae (integrin alpha E, epithelial-associated): reported as CD103; review (PMID 33272899)
